# GATA4 (GATA binding protein 4)

Organism: Homo sapiens
Source: ChEA3 tissue library, retina
Content: genes co-expressed with the factor in samples of this tissue

Co-expressed genes (300):
OR10D4P, RP5-1068H6.1, MTCO3P18, KIR2DS4, CST5, RP11-492C2.1, OR51A3P, MAPK6P2, SIGLEC31P, RP11-324J13.3, RP1-43O17.2, OR5BD1P, GLYCAM1, AC144838.2, RP11-321E2.5, OR2T11, RP11-1360M22.10, RBMY1A1, VN1R68P, OR7G3, RP13-526J3.1, RP11-173M1.3, VN2R9P, LACRT, PRNT,
GAPDHP47, TMEM174, CCR2, WFDC6, PRAMEF14, REG1CP, AC069513.1, KCNA10, MTND2P11, RP11-1217F2.21, OR4Q2, RP11-613G13.1, OR2N1P, RP11-332P22.2, OR56A4, C22orf42, SCGB1D4, RP11-728D14.6, SPATA31E3P, MTCYBP15, HLA-DRB9, LINC02914, OR11M1P, CTD-2008O4.1, RPL12P45,
MORC1, MTND5P31, CTD-3020H12.3, CTD-2355J17.2, IL36RN, RP11-506B6.5, PAGE2, RP11-638L3.2, C9, CHIAP1, KRT2, TRAV12-2, DCSTAMP, KRTAP16-1, SPINT3, HSFY1P1, CTD-2343P13.1, RFPL3, FBXO39, FRG2HP, OR51L1, RP11-583F24.7, RP11-93H10.1, ERICH4, OR51A8P,
MTCO2P6, OR1M1, MTCO3P20, OR8B8, AK6P2, RP11-388G3.1, OR4K12P, OR7A3P, DPPA3P2, OR7E8P, CRP, FRMD1, SULT6B1, POU5F1P2, RPL23P10, RCBTB2P1, MTND5P17, RP11-415D17.1, ELL2P4, USP17L23, RBMY1F, OR2AP1, OR4X2, CDY12P, CDY13P,
OR7A11P, BTF3L4P4, OR5M6P, KRTAP20-3, OR4A17P, OR4A50P, OR10C1, RP11-564H18.1, CTD-2060F24.1, AC004866.3, CDY19P, RP4-799G3.2, OR1S1, IGHV3-76, AC005255.6, KIR2DL2, PRAMEF10, RP11-960H2.2, KRTAP23-1, AC073465.2, TOMM22P3, IL25, RP11-93B21.1, EEF1DP6, AC006335.10,
IGHV3-79, IGHV3-38, SPATA31F1, MUCL1, TRAV8-5, RP11-593F5.1, WASF5P, TAS2R62P, RP11-158D2.1, COX6B1P7, IGHVII-53-1, IGHVIII-67-4, PRAMEF29P, RP11-556I14.3, SIGLEC20P, RBPJP7, RP11-397D21.1, OR11H5P, RP11-285M22.2, RP11-419M24.2, RP11-137P24.5, RP11-6B19.3, ACE3P, AC006548.26, MAGEA1,
ABC7-481722F1.1, RP1-269O5.3, MTHFD2P4, GAPDHP17, HCG19P, PANX3, PRAMEF8, RP5-1059H15.1, PABPC1P9, RP11-646E18.3, KRTAP13-2, RP11-51L5.1, CTA-369K23.1, RETNLB, RP11-719L21.1, RP11-740C1.2, OR2J2, OR10D5P, ZYXP1, PRB3, CTD-3187F8.15, FRG2DP, OR11I1P, LLNLF-191E4.2, RP11-17E15.1,
KCNJ1, KRT73, IGLV3-17, CUBNP3, OR2V1, DEFB106A, DNTT, RP11-529I21.2, OR10R2, OR5AP2, KRT77, OR5W1P, CYP4F2, OR56A7P, PRAMEF15, TXNDC8, RP3-468B3.4, MAGEB16, RP11-928F19.3, RP3-357I16.1, ELOCP15, ELOCP35, ELOCP8, RP11-796L2.1, FAM166AP7,
TRAV34, OR52K2, RP11-428G5.4, FADS2B, MRPS33P3, GRXCR2, ATP5MC1P7, TCP11X3P, CAPNS1P1, UBE2Q2P8, C18orf63, OR5AP1P, MRPL57P6, CST11, RP11-632K20.6, PSMC1P6, MOGAT2, OR14I1, PRM1, CYP2C19, AF238380.8, SLC17A2, OR5AK2, AGGF1P9, RP11-589F4.2,
AC005539.2, OR5M5P, RP11-96K14.1, OR2H1, RPL29P2, RP11-632K21.3, PRR13P4, RP11-149P14.1, RP11-182E14.1, AC019206.1, IGLV3-16, AC013403.13, OR13K1P, SLC9B1P2, AQP8, RPTN, TRIM77BP, NIPA2P2, OR7A15P, OR5B21, TOMM22P6, TP53TG3, RP11-587P21.1, SSR1P1, RP11-217F16.1,
MTNR1B, TAF9P1, TAF9P2, RP11-294C11.11, OIT3, TRAV8-1, AC008746.9, RP11-12D5.3, CDY17P, IGHV1-17, IGHV3-52, IGHVIII-11-1, IGKV2-36, IGLV3-31, RP11-473E1.1, RP11-493E3.2, RP11-69H14.9, RP5-905H7.6, KRT75, IGHV3OR16-16, EDDM3B, OR4C46, REG3A, IGKV2-19, OTX2P1,
RP11-434D2.8, YRDCP3, IGHV3-36, BCLAF1P1, OR4K16P, PRAMEF31P, THPO, UQCRHP1, SCGB1D1, OR7E97P, RP11-255B23.1, RPP40P2, ZSWIM5P3, DDX53, IGHV3-29, RP11-536C10.20, NBPF5P, MTCYBP5, CTD-2267G17.2, SLC25A20P1, RP11-1006G14.5, RP11-93O17.1, FAM166AP1, OR5D15P, GS1-590J6.2
